PMC9296003-supp Gad.348982.121 Supplementary Table S1.xlsx-PeakCallEPC1-PHF1 H3K27me3 k562-ENSEMBL PHF1
Homo sapiens, Enrichr library Rummagene transcription factors

Study: PMC9296003
Set type: gene sets mined from supplementary tables of open-access papers
Resource: https://rummagene.com/

Genes (612):
ABLIM2 ACACB ACKR3 ACSL1 ACTL7B ACTR3B ACTRT2 ADAMTS17 ADAMTS18 ADAMTS2 ADAMTS7 ADAMTSL2 ADAMTSL3 ADARB2 ADCY2 ADGRA1 ADGRA3 ADGRD1 ADRA2C AGPAT4 AGXT2 AICDA AJAP1 AK2 ALDH1B1
ALG10 ALG10B ALK ALLC AMZ1 ANTXRL ARC ARHGAP12 ARHGAP8 ARHGEF10L ARHGEF16 ARSG ASB7 ASS1 ASTN1 ATP10A ATP2B2 ATP8A1 ATP9A AVPR1A B3GALT5 B3GAT1 BAIAP2L1 BANP BARHL2
BARX1 BASP1 BCAS3 BCL11A BHLHE23 BLK BMF BMP7 BMS1 BSX C1QTNF1 C1QTNF9 C1QTNF9B CABLES1 CACNA1C CACNB2 CADM1 CALM2 CALN1 CAMK1D CAMTA1 CASZ1 CCDC3 CCDC60 CCK
CCT8L1P CCT8L2 CD2 CD82 CDC5L CDH23 CDH4 CDHR3 CDK18 CECR2 CELF4 CELSR1 CEP72 CFC1 CFC1B CGA CHD5 CHD6 CHODL CHRD CHRFAM7A CHRM2 CHRNA4 CHRNA6 CHRNA7
CHST5 CHST6 CIITA CLCNKA CLCNKB CLIC5 CLIP4 CLN8 CLPTM1L CLXN CMIP CMPK2 COA6 COL18A1 COL27A1 COL4A1 COL5A1 COL6A2 COMTD1 CRTAC1 CRYAA CSF1 CSF1R CSMD1 CTNND1
CTRC CXCL12 CYFIP2 CYLD CYP24A1 CYP26A1 CYP46A1 DACT2 DCTD DEFB107A DEFB107B DEPDC7 DGCR6 DGCR6L DGKG DIP2C DIRAS2 DISP3 DLGAP1 DLGAP2 DLX6 DMRTA2 DNAH5 DNAH9 DNAJB6
DNAJC18 DOCK1 DOCK2 DOK7 DPYSL4 DUSP22 DYNLRB2 EDNRA EGFL7 EGFR EIPR1 ELK3 EN1 EN2 ENPEP ENPP7 EPHA8 EPHB2 ERCC4 ERCC6L2 ERG ERICH1 ESPN ETS1 EXOC2
FAIM FAM131C FASLG FBXO31 FCGR2A FGD3 FGF4 FHOD3 FIBCD1 FMNL1 FOSL2 FOXC1 FOXD2 FOXF1 FOXF2 FOXL1 FOXQ1 G0S2 GABRB3 GABRG3 GALNT7 GALNT9 GCFC2 GDNF GFRA2
GGT1 GGT2P GGT3P GGTLC1 GGTLC2 GGTLC3 GIMAP1 GJB3 GJB6 GLRX3 GMDS GNAL GNAZ GOT2 GPC5 GPC6 GPR157 GPRIN2 GRIK2 GRIK3 GRIN1 GRIN3A GRPEL1 HDAC4 HELT
HINT1 HIVEP3 HK2 HNF4A HOXA1 HOXD4 HRH4 HS6ST1 HSBP1 HUNK ICOSLG IGF2 IGFBPL1 IGLL1 IGLL5 IL16 IL18RAP IL4R INSIG1 INSR IPCEF1 IRF2BP2 IRF4 IRF8 IRX1
IRX2 IRX4 IRX6 ISLR ISLR2 ITIH5 IYD JAKMIP1 JAKMIP3 JPH3 KAZN KBTBD11 KBTBD13 KCNA2 KCNAB1 KCNB1 KCNE3 KCNG2 KCNH2 KCNIP3 KCNJ15 KCNK9 KCNN3 KCNT1 KCTD1
KCTD15 KDM1A KDM8 KIAA1217 KIF1A KIF1B KIF21B KIF26A KIF26B KLF13 KLHDC7A KLK5 KNDC1 KRABD3 KRT73 KRTAP10-1 KRTAP10-10 KRTAP10-11 KRTAP10-12 KRTAP10-2 KRTAP10-3 KRTAP10-4 KRTAP10-5 KRTAP10-6 KRTAP10-8
KRTAP10-9 KRTAP19-1 KRTAP5-10 KRTAP5-2 KRTAP5-5 KRTAP5-7 L3MBTL4 LAPTM5 LARS2 LDLRAD4 LEF1 LHX3 LITAF LMX1A LMX1B LPIN1 LRFN2 LRRC3 LRRC30 LRRC74B LRRN2 LRRTM1 LSP1 LY6H LYPLAL1
MAEA MAN1C1 MAN2B2 MAP3K14 MARCHF11 MARK1 MATN1 MC2R MCF2L MEAK7 MEGF6 MMD2 MMEL1 MMP3 MROH5 MROH7 MRPL36 MS4A1 MSRA MSX2 MTHFD1L MTSS1 MTX2 MUC17 MUC20
MUC5AC MUC5B MX1 MX2 MYH11 MYOCD MYT1L NAV1 NCKAP1L NCKAP5 NEUROG1 NFIA NGFR NID1 NINJ2 NKX3-1 NMNAT2 NMNAT3 NPAS3 NPHP4 NPPC NRN1 NRP2 NTM NTN1
NTN4 NUAK1 OBSCN OCA2 OLFM1 ONECUT3 OR10H3 OR10H4 OR10S1 OR9Q1 OVOL1 PARD3 PARP10 PCBP3 PCDHA10 PCDHA11 PCDHA6 PCDHA8 PCDHAC2 PCDHB10 PCDHB11 PCDHB12 PCDHB16 PCDHB2 PCDHB3
PCDHB4 PCDHB6 PCDHB7 PCDHB9 PCP4 PDE7B PDK2 PEX10 PHACTR3 PHLDA3 PIEZO2 PIGC PIK3CD PITRM1 PIWIL1 PKNOX2 PLA2G2A PLAUR PLCH2 PLCL2 PLPP3 PLPPR1 PLXDC2 PLXNA2 PLXNA4
PODXL POLN POMC POU3F3 POU4F3 PPP1R3B PPP2R2D PRDM16 PRDM2 PRICKLE1 PRKAG2 PRKCZ PRKN PRMT8 PROP1 PROX1 PRPF18 PSAPL1 PSD3 PSMA8 PSTPIP1 PTGDR PTPRN2 PTPRT PTPRU
PVR PXDN QKI QRFP R3HDML RAB20 RAD18 RAN RAPGEF4 RARS1 RASAL2 RBFOX3 RBP3 REG3G RETREG1 RHOU RIMBP2 RIMBP3 RIMBP3B RIMBP3C RIMS1 ROPN1L RPRD1A RPS6KA2 RPS6KC1
RRAGC RSPO1 RTN4R RUNX1 RUNX3 RXRA RYR3 SACK1D SALL3 SARDH SCGB2A1 SCGB2A2 SDK1 SDK2 SEMA5A SEPTIN5 SERINC2 SESTD1 SFRP2 SFSWAP SGCG SH3TC1 SHANK2 SHANK3 SHC3
SHH SIDT1 SIK1 SIM2 SKAP1 SLC1A7 SLC2A6 SLC30A10 SLC35B3 SLC45A1 SLC5A9 SLC6A17 SLC6A18 SLC6A3 SLC6A4 SLIT2 SMARCD3 SMOC2 SMYD3 SNORC SORBS2 SOWAHC SOX6 SOX8 SPAM1
SPATA19 SPRY2 SRCIN1 SRGAP3 SRRM4 SSR1 STAT6 STC1 STK32C STOX2 STYXL2 SULF2 SYK TACR1 TAF4 TAFA5 TAS1R2 TBCEL TDRP TEKT4 TENM4 TFAP2C THBS2 TLNRD1 TMCO1
TMEM130 TMEM132C TMEM150C TMEM161B TMEM18 TMEM200C TMEM255B TMEM68 TMEM72 TMTC4 TNNI2 TNS1 TNS3 TNXA TNXB TOP3B TPO TPP1 TPSAB1 TPSB2 TRAF3IP2 TRIML1 TRIO TRPM2 TRPM3
TSHZ2 TSHZ3 TTLL10 TTLL2 UBAC1 UBASH3A UBE2E2 UBE2QL1 UMOD UNC5B USP24 USP43 UTRN VAV2 VIPR2 VSIR WHAMM WNT16 WNT2 WNT4 XIRP2 YAE1 ZC3H12C ZDHHC11 ZDHHC11B
ZDHHC8 ZFP14 ZFP37 ZFP42 ZNF281 ZNF385B ZNF454 ZNF469 ZNF516 ZNF536 ZNF557 ZNF558
